# acute functional tolerance to alcohol defective

Organism: Caenorhabditis elegans
Source: WormBase phenotype annotations

Animals do not develop acute functional tolerance to alcohol after a short exposure, unlike that observed in control animals

Genes whose perturbation gives this phenotype (15):
- cbp-1 (Protein cbp-1): (allele) WBPaper00060764
- cox-6B (Cytochrome oxidase c subunit VIb): (allele) WBPaper00046494
- F33E11.3 (Protein phosphatase 1 regulatory subunit 21 N-terminal domain-containing protein): (RNAi) WBPaper00046494
- ham-3 (SWI/SNF chromatin-remodeling accessory subunit 1): (allele) WBPaper00046494
- nhr-15 (Nuclear Hormone Receptor family): (RNAi) WBPaper00046494
- perm-3 (ER membrane protein complex subunit 4): (RNAi) WBPaper00046494
- phf-10 (PHD finger protein 10;PHD-type domain-containing protein): (RNAi) WBPaper00046494
- swsn-1 (SANT domain-containing protein;SWI/SNF complex subunit SMARCC2;SWIRM-assoc_1 domain-containing protein): (RNAi) WBPaper00046494
- swsn-2.2 (SWI/SNF chromatin-remodeling accessory subunit 2): (allele) WBPaper00046494
- swsn-3 (HMG box domain-containing protein): (allele) WBPaper00046494
- swsn-4 (SWI/SNF chromatin remodeling complex core catalytic subunit swsn-4): (allele) WBPaper00046494
- swsn-6 (Actin-related protein 4): (RNAi) WBPaper00046494
- swsn-7 (ARID domain-containing protein;SWI/SNF chromatin remodeling complex subunit swsn-7): (allele) WBPaper00046494
- swsn-9 (Bromo domain-containing protein): (allele) WBPaper00046494
- ZK616.5 (uncharacterized protein): (RNAi) WBPaper00046494

Identifier: WBPhenotype:0002278
Parent terms: is a drug adaptation variant
